RAB11A
Homo sapiens, Enrichr library BioPlex 2017

Set type: proteins that physically interact with the named protein or belong to its complex
Resource: http://bioplex.hms.harvard.edu/

Genes (13):
CARM1 CHM CHML DNPEP GDI1 PLCG1 RAB11FIP1 RAB11FIP2 RAB11FIP5 RAB25 SH3BP5 SH3BP5L WDR44
